RP11-359E10.1
Homo sapiens, miEAA, NPInter mature

microRNAs (11):
hsa-miR-125a-3p hsa-miR-125b-5p hsa-miR-135b-5p hsa-miR-144-3p hsa-miR-4319 hsa-miR-488-3p hsa-miR-495-3p hsa-miR-543 hsa-miR-5688 hsa-miR-582-3p hsa-miR-615-3p
